Factor: NFIL3 (nuclear factor, interleukin 3 regulated) (part 1 of 4)
Species: Homo sapiens
Database: GTRD 20.06
Method: at least one ChIP-seq meta-cluster of the factor in the promoter, -1000 to +100 bp from the transcription start site

Bound genes (10168):
A1BG, A1CF, A2M, A2M-AS1, AAAS, AADAC, AADACP1, AAK1, AAMDC, AAMP, AANAT, AAR2, AARS1, AARS2, AASS, AATBC, AATF, ABALON, ABCA1, ABCA10, ABCA11P, ABCA15P, ABCA17P, ABCA3, ABCA4,
ABCA5, ABCA7, ABCB10, ABCB9, ABCC12, ABCC2, ABCC3, ABCC4, ABCC6, ABCC6P1, ABCC8, ABCD3, ABCD4, ABCF1, ABCF2, ABCG1, ABHD11, ABHD12, ABHD13, ABHD14A-ACY1, ABHD14B, ABHD16A, ABHD17A, ABHD17B, ABHD18,
ABHD2, ABHD5, ABI3BP, ABITRAM, ABL1, ABLIM1, ABLIM2, ABLIM3, ABR, ABRAXAS2, ABT1, AC002064.2, AC002128.2, AC003102.1, AC003991.1, AC004069.1, AC004223.2, AC004232.1, AC004233.1, AC004233.2, AC004241.4, AC004471.1, AC004832.4, AC004839.2, AC004895.1,
AC004908.2, AC005096.1, AC005180.1, AC005224.1, AC005229.4, AC005280.1, AC005332.4, AC005342.1, AC005486.1, AC005537.1, AC005540.1, AC005632.3, AC005696.1, AC005779.1, AC005786.2, AC005828.3, AC005828.4, AC005920.1, AC005921.2, AC005972.1, AC005972.3, AC006064.1, AC006238.1, AC006483.2, AC006504.7,
AC007403.1, AC007405.3, AC007601.2, AC007638.1, AC007731.3, AC007780.1, AC007991.3, AC008434.1, AC008438.2, AC008440.3, AC008443.4, AC008543.5, AC008572.1, AC008592.2, AC008608.2, AC008667.4, AC008686.1, AC008735.2, AC008738.1, AC008738.6, AC008750.5, AC008875.1, AC008914.1, AC009087.1, AC009093.4,
AC009097.3, AC009097.4, AC009126.1, AC009127.1, AC009133.2, AC009133.4, AC009137.1, AC009166.1, AC009269.5, AC009403.2, AC009509.2, AC009560.1, AC009720.1, AC009812.1, AC009961.1, AC010198.1, AC010205.1, AC010327.5, AC010333.3, AC010335.1, AC010504.1, AC010547.2, AC010654.1, AC010735.2, AC010761.5,
AC010976.1, AC010997.3, AC011005.4, AC011374.1, AC011445.2, AC011466.1, AC011481.1, AC011511.3, AC011815.1, AC012291.2, AC012306.2, AC012313.9, AC012358.3, AC012366.1, AC012409.1, AC012456.2, AC012506.2, AC012564.1, AC012615.1, AC012615.4, AC013394.1, AC013546.1, AC013549.3, AC013565.3, AC013726.1,
AC013762.1, AC015795.1, AC015802.1, AC015802.4, AC015802.5, AC015813.1, AC015813.4, AC015878.2, AC015912.1, AC015917.2, AC015936.2, AC016257.1, AC016405.2, AC016738.1, AC016831.1, AC016876.3, AC017002.1, AC017083.1, AC018638.7, AC018653.1, AC018761.2, AC018809.1, AC019197.1, AC020656.1, AC020765.2,
AC020891.2, AC020908.3, AC020910.5, AC020931.1, AC020978.4, AC021016.3, AC021594.2, AC022098.4, AC022144.1, AC022146.2, AC022336.2, AC022498.1, AC022509.4, AC022511.1, AC022706.1, AC022784.3, AC022784.6, AC023137.1, AC023790.2, AC023906.3, AC024581.1, AC025048.1, AC025165.4, AC025165.5, AC025259.1,
AC025283.2, AC025370.1, AC025754.1, AC025766.1, AC026202.3, AC026401.2, AC026461.3, AC026471.1, AC026471.4, AC026691.1, AC026803.2, AC026992.1, AC027117.1, AC027307.1, AC027601.3, AC027682.4, AC034102.3, AC034232.2, AC040914.1, AC044839.2, AC044849.1, AC051619.8, AC055716.3, AC055717.2, AC063962.1,
AC064807.3, AC067930.1, AC068205.2, AC068389.2, AC068418.1, AC068473.5, AC068580.1, AC068675.1, AC068724.1, AC068831.6, AC068888.2, AC073283.2, AC073389.1, AC073655.1, AC073657.1, AC073842.1, AC073896.4, AC074032.1, AC074050.2, AC074286.1, AC074327.1, AC078802.1, AC078846.1, AC078850.2, AC078883.2,
AC078962.3, AC079305.1, AC079305.3, AC079447.1, AC079790.1, AC080013.5, AC083843.2, AC083880.1, AC083900.1, AC084018.1, AC084030.1, AC084035.1, AC084346.1, AC084781.2, AC084871.1, AC087239.1, AC087260.1, AC087518.1, AC087521.3, AC087854.1, AC090229.1, AC090527.3, AC090607.5, AC090844.2, AC091053.2,
AC091173.1, AC091212.1, AC091979.2, AC092067.1, AC092068.1, AC092070.1, AC092120.1, AC092140.1, AC092143.2, AC092431.1, AC092807.3, AC092941.2, AC092944.1, AC093152.1, AC093424.1, AC093503.1, AC093512.1, AC093732.1, AC093752.2, AC093904.1, AC096649.1, AC096920.1, AC097641.2, AC098850.2, AC098934.4,
AC099329.1, AC099343.2, AC099508.2, AC099524.1, AC099811.4, AC100778.3, AC100788.1, AC100791.1, AC100793.2, AC100835.1, AC103724.3, AC103740.2, AC103769.1, AC104389.2, AC104564.2, AC104695.4, AC105137.2, AC105429.1, AC105935.1, AC106028.2, AC106028.4, AC106874.1, AC107884.2, AC108134.2, AC108134.3,
AC108751.4, AC109597.2, AC110769.2, AC111149.2, AC111182.1, AC112907.3, AC114321.1, AC114401.1, AC114730.1, AC114803.1, AC114956.1, AC114956.3, AC116025.2, AC116036.2, AC117394.2, AC118553.1, AC118658.1, AC118754.2, AC119427.1, AC121761.2, AC123595.2, AC123768.2, AC124067.4, AC124276.1, AC124861.1,
AC125494.1, AC125613.1, AC126696.1, AC126773.6, AC127002.2, AC127024.2, AC127024.3, AC128709.1, AC128709.3, AC130895.1, AC131235.3, AC132872.3, AC133550.3, AC133552.5, AC133919.1, AC133919.2, AC134043.2, AC134312.6, AC134772.1, AC135048.3, AC135050.5, AC135178.4, AC135279.4, AC136443.3, AC136777.1,
AC137579.1, AC137630.3, AC137834.2, AC137936.1, AC138393.3, AC138512.1, AC138932.2, AC138932.5, AC139530.1, AC142472.1, AC145124.1, AC145207.7, AC145285.3, AC145285.6, AC242426.2, AC242426.3, AC243547.2, AC243585.2, AC244453.2, AC245014.1, AC245014.3, AC245041.2, AC246785.3, AC254629.1, AC254633.1,
ACAA1, ACACA, ACACB, ACAD10, ACAD8, ACAD9, ACADM, ACADSB, ACADVL, ACAP1, ACAP3, ACBD4, ACBD5, ACD, ACE2, ACE2-DT, ACER2, ACIN1, ACKR2, ACLY, ACOT2, ACOT6, ACOT7, ACOT9, ACOX1,
ACOX2, ACOX3, ACP2, ACP3, ACP6, ACSF2, ACSF3, ACSL1, ACSL3, ACSL4, ACSL5, ACSL6, ACSL6-AS1, ACSM1, ACSM2A, ACSM2B, ACSM3, ACSS2, ACSS3, ACTB, ACTL6B, ACTMAP, ACTN1, ACTN2, ACTN4,
ACTR10, ACTR1B, ACTR3, ACTR3C, ACTR6, ACVR1, ACVR2A, ACY1, ACY3, AD000671.3, ADAM10, ADAM11, ADAM17, ADAM28, ADAM9, ADAMTS1, ADAMTS13, ADAMTS6, ADAMTS7P4, ADAMTSL5, ADAP2, ADAR, ADAT1, ADAT2, ADAT3,
ADCY10, ADCY4, ADCY7, ADCY9, ADD3, ADGRA3, ADGRB3, ADGRD1, ADGRF3, ADGRG3, ADGRG6, ADGRG7, ADGRL1-AS1, ADH4, ADH5, ADH6, ADIG, ADIPOR2, ADK, ADM, ADNP, ADORA2A, ADORA2B, ADORA3, ADPGK,
ADPRHL1, ADPRM, ADPRS, ADRA1A, ADRA1D, ADRA2A, ADRM1, ADSS1, ADSS2, AEBP1, AEBP2, AFAP1, AFAP1L1, AFDN, AFF1, AFF4, AFF4-DT, AFG2B, AFMID, AFP, AFTPH, AGA, AGAP1, AGAP1-IT1, AGAP3,
AGBL5, AGBL5-AS1, AGFG1, AGFG2, AGGF1, AGK, AGK-DT, AGL, AGMAT, AGMO, AGO1, AGO2, AGO3, AGPAT1, AGPAT3, AGPS, AGPS-DT, AGRN, AGT, AGXT, AHCTF1, AHCYL1, AHCYL2, AHDC1, AHI1,
AHI1-DT, AHNAK, AHR, AHRR, AHSG, AIF1, AIFM1, AIFM2, AIFM3, AIG1, AIRIM, AJ009632.2, AJAP1, AJUBA, AK2, AK3, AK4, AK5, AK6, AK7, AKAIN1, AKAP1, AKAP1-DT, AKAP10, AKAP19,
AKAP2, AKAP3, AKAP7, AKIRIN2, AKNA, AKR1B10, AKR1C1, AKR1C4, AKR1D1, AKT1, AKT1S1, AKTIP, AL008718.2, AL008733.1, AL009181.1, AL020997.2, AL021878.2, AL022157.1, AL023803.2, AL023806.1, AL023881.1, AL031118.1, AL031123.2, AL031274.1, AL031275.1,
AL031665.2, AL031848.1, AL033528.2, AL034349.1, AL034428.1, AL034548.1, AL035427.1, AL049780.2, AL049796.1, AL049874.3, AL050320.1, AL109933.1, AL110115.2, AL117332.1, AL117335.1, AL117378.2, AL118558.3, AL121583.1, AL121761.1, AL121906.1, AL121970.1, AL122125.1, AL132711.1, AL132712.1, AL132857.1,
AL133396.2, AL133551.1, AL135902.2, AL135999.3, AL136115.1, AL136141.1, AL136301.1, AL136309.4, AL137026.1, AL137060.3, AL137802.2, AL137856.1, AL138762.1, AL138831.2, AL139035.1, AL139081.1, AL139099.4, AL139230.1, AL139246.4, AL139246.5, AL139383.1, AL139384.2, AL139412.1, AL157371.1, AL157400.3,
AL157400.5, AL158151.3, AL158152.2, AL160035.1, AL160290.1, AL160291.1, AL160408.2, AL160408.4, AL161640.1, AL161668.1, AL161772.1, AL161891.1, AL161937.1, AL161938.1, AL162385.2, AL162591.2, AL162595.2, AL353581.1, AL353622.2, AL353708.3, AL353747.2, AL353803.2, AL353803.5, AL354707.1, AL354861.3,
AL354892.1, AL354892.2, AL355075.4, AL355297.2, AL355303.1, AL355490.2, AL355870.1, AL356309.1, AL356310.1, AL356488.2, AL356652.1, AL357033.3, AL357140.2, AL357314.1, AL358115.1, AL358472.4, AL358613.2, AL358933.1, AL359182.1, AL359397.1, AL359710.1, AL359878.1, AL360012.1, AL360268.1, AL360268.2,
AL365356.4, AL390294.1, AL390856.1, AL392172.1, AL441943.1, AL442128.2, AL445190.1, AL445490.1, AL449266.1, AL450468.2, AL451085.1, AL451137.2, AL499627.1, AL513165.1, AL513211.1, AL513320.1, AL583722.2, AL583839.1, AL589990.1, AL590787.1, AL590867.1, AL591167.1, AL591222.1, AL592402.1, AL627171.1,
AL645608.1, AL662844.4, AL731577.2, AL731684.1, AL732314.6, AL807740.1, AL807752.5, AL807757.2, ALAD, ALAS1, ALB, ALCAM, ALDH16A1, ALDH18A1, ALDH1A2, ALDH1L1, ALDH1L1-AS2, ALDH3A1, ALDH3A2, ALDH3B1, ALDH4A1, ALDH7A1, ALDOA, ALDOC, ALG1,
ALG10, ALG10B, ALG11, ALG13, ALG1L1P, ALG3, ALG5, ALG9, ALKBH1, ALKBH2, ALKBH3, ALKBH3-AS1, ALKBH7, ALOX12P2, ALOXE3, ALPK1, ALPK2, ALS2, ALYREF, AMACR, AMBP, AMBRA1, AMD1, AMDHD2, AMIGO1,
AMMECR1L, AMN, AMN1, AMN1-AS1, AMOTL2, AMPD2, AMPD3, AMT, ANAPC11, ANAPC2, ANAPC5, ANAPC7, ANG, ANGEL1, ANGEL2, ANGPTL1, ANGPTL8, ANK2, ANKAR, ANKDD1B, ANKEF1, ANKFY1, ANKIB1, ANKRD1, ANKRD10,
ANKRD11, ANKRD11-AS2, ANKRD13A, ANKRD13B, ANKRD13C, ANKRD13C-DT, ANKRD13D, ANKRD16, ANKRD17, ANKRD17-DT, ANKRD19P, ANKRD2, ANKRD20A5P, ANKRD24, ANKRD28, ANKRD29, ANKRD36, ANKRD36C, ANKRD37, ANKRD40, ANKRD42, ANKRD42-DT, ANKRD44, ANKRD46, ANKRD53,
ANKRD55-AS1, ANKRD6, ANKRD62, ANKRD9, ANKS1A, ANKS3, ANKS4B, ANKS6, ANKUB1, ANKZF1, ANO10, ANO3, ANO8, ANP32A, ANP32B, ANP32E, ANPEP, ANXA10, ANXA2, ANXA2R, ANXA4, ANXA9, AOC4P, AOPEP, AP000347.2,
AP000692.2, AP000769.2, AP000781.1, AP000879.2, AP001062.2, AP001107.2, AP001107.5, AP001160.2, AP001178.1, AP001267.1, AP001267.2, AP001269.4, AP001363.2, AP001412.1, AP001432.1, AP001469.3, AP001652.1, AP001781.1, AP001880.2, AP001972.4, AP002360.2, AP002478.2, AP002761.2, AP002761.4, AP003064.2,
AP003068.1, AP003119.3, AP003128.1, AP003174.1, AP003306.1, AP003396.3, AP005203.1, AP006621.1, AP1B1, AP1G1, AP1G2, AP2A2, AP2B1, AP3B1, AP3B2, AP3D1, AP3M2, AP3S2, AP4B1, AP4E1, AP4M1, AP5M1, AP5S1, AP5Z1, APBA1,
APBA3, APBB2, APC, APEH, APEX1, APH1A, API5, APLF, APLP2, APOA1, APOA2, APOA5, APOB, APOBEC3C, APOBEC3D, APOC2, APOC3, APOE, APOF, APOH, APOL1, APOL2, APOL6, APOLD1, APOM,
APOOL, APPBP2, APTR, APTX, AQP10, AQP3, AQP6, AQP7, AQP8, AQR, ARAP1, ARAP1-AS2, ARB2A, AREL1, ARF1, ARF3, ARFGAP1, ARFGAP2, ARFGEF2, ARFIP1, ARFIP2, ARFRP1, ARG1, ARG2, ARGLU1,
ARHGAP11A, ARHGAP11B-DT, ARHGAP12, ARHGAP18, ARHGAP19, ARHGAP21, ARHGAP22, ARHGAP23, ARHGAP24, ARHGAP26, ARHGAP27, ARHGAP29, ARHGAP4, ARHGAP40, ARHGAP45, ARHGAP5, ARHGEF1, ARHGEF11, ARHGEF12, ARHGEF16, ARHGEF17, ARHGEF17-AS1, ARHGEF19, ARHGEF2, ARHGEF2-AS1,
ARHGEF2-AS2, ARHGEF28, ARHGEF33, ARHGEF37, ARID1A, ARID1B, ARID2, ARID3A, ARID4B, ARID5B, ARIH1, ARIH2, ARK2N, ARL14EP, ARL14EPL, ARL15, ARL17A, ARL2, ARL2-SNX15, ARL3, ARL4D, ARL5A, ARL6IP5, ARL6IP6, ARL8B,
ARMC1, ARMC5, ARMC6, ARMC7, ARMH1, ARMH3, ARNT, ARPC1A, ARPC3, ARPC4, ARPC4-TTLL3, ARPIN, ARPIN-AP3S2, ARPP19, ARRB1, ARRB2, ARRDC3, ARRDC3-AS1, ARRDC4, ARSB, ARSF, ARSG, ARSH, ART5, ARV1,
ARX, ASAH1, ASB1, ASB16-AS1, ASB5, ASB6, ASB9, ASCC1, ASCC2, ASCC3, ASF1A, ASF1B, ASGR1, ASGR2, ASH1L, ASL, ASNS, ASNSD1, ASPHD1, ASPSCR1, ASS1, ASTN2, ASXL2, ATAD1, ATAD2,
ATAD2B, ATAD3A, ATAD3B, ATAD3C, ATAT1, ATE1, ATF3, ATF6, ATF6-DT, ATF7-NPFF, ATF7IP, ATF7IP2, ATG10, ATG101, ATG14, ATG16L1, ATG3, ATG4B, ATG5, ATG7, ATG9A, ATIC, ATL1, ATL2, ATMIN,
ATN1, ATOH8, ATOSA, ATOSB, ATP11B, ATP13A1, ATP13A4, ATP1A1, ATP1A1-AS1, ATP1B1, ATP1B3, ATP23, ATP2A2, ATP2B3, ATP2B4, ATP2C1, ATP5F1B, ATP5F1D, ATP5MC1, ATP5MC2, ATP5MC3, ATP5ME, ATP5MF, ATP5MF-PTCD1, ATP5MJ,
ATP5PB, ATP5PD, ATP5PF, ATP5PO, ATP6V0A1, ATP6V0A2, ATP6V0CP3, ATP6V0D1, ATP6V0D1-DT, ATP6V0E1, ATP6V0E2, ATP6V1A, ATP6V1B2, ATP6V1D, ATP6V1E2, ATP6V1G2, ATP6V1G2-DDX39B, ATP7A, ATP7B, ATP8B1-AS1, ATP8B3, ATP9A, ATP9B, ATPAF1, ATPAF2,
ATR, ATRN, ATRX, ATXN1, ATXN10, ATXN1L, ATXN2, ATXN2L, ATXN3, ATXN7, ATXN7L3, ATXN7L3B, AUNIP, AUP1, AURKA, AURKAIP1, AURKB, AUTS2, AVIL, AVPI1, AXDND1, AXIN1, AXIN2, AZGP1, AZI2,
AZIN1, B3GALT6, B3GALT9, B3GAT3, B4GALNT1, B4GALT2, B4GALT4, B4GALT5, BAALC, BABAM1, BABAM2, BACC1, BACE1, BACH2, BAD, BAG1, BAG6, BAHCC1, BAIAP2, BAIAP2L1, BAMBI, BANP, BAP1, BARHL1, BASP1,
BATF, BATF2, BAX, BAZ1B, BAZ2A, BAZ2B, BBC3, BBIP1, BBOX1, BBS1, BBX, BCAM, BCAN-AS2, BCAP29, BCAP31, BCAR1, BCAR3, BCAS2, BCAS3, BCAS4, BCAT1, BCAT2, BCDIN3D, BCKDHA, BCKDK,
BCL11B, BCL2L1, BCL2L11, BCL2L12, BCL2L13, BCL2L14, BCL6, BCL7B, BCL9L, BCLAF1, BCO2, BCOR, BCR, BCRP2, BCRP3, BCRP8, BCS1L, BCYRN1, BDH1, BDH2, BDKRB2, BDNF-AS, BDP1, BECN1, BEND6,
BET1, BET1L, BEX3, BFAR, BFSP1, BHLHA15, BHLHE40, BHMT2, BICD1, BICD2, BICDL1, BICDL2, BICRAL, BIN3, BIRC2, BIRC5, BIRC6, BISPR, BIVM, BKGD, BLOC1S5, BLOC1S5-TXNDC5, BLOC1S6, BLTP3B-DT, BLVRA,
BLVRB, BMERB1, BMF, BMP8B, BMPER, BMPR1A, BMPR1B, BMS1, BMS1P1, BMS1P4, BMS1P4-AGAP5, BNC2, BNIP1, BNIP3, BOD1L1, BOLA3, BOLA3-DT, BORA, BORCS5, BORCS7, BORCS8, BPHL, BPIFB2, BPNT1, BPNT2,
BPTF, BRAF, BRAP, BRCA1, BRD10, BRD2, BRD3OS, BRD4, BRF2, BRI3BP, BRIP1, BRIX1, BRME1, BRMS1, BRMS1L, BRSK2, BRWD1, BSDC1, BSG, BSN-DT, BSPRY, BST2, BTAF1, BTBD1, BTBD16,
BTBD18, BTBD3, BTF3L4, BTG1, BTK, BTN2A2, BTNL12P, BTRC, BUB1, BUB1B, BUB3, BUD13, BUD13-DT, BUD31, BX284668.6, BX323046.1, BYSL, BZW1, BZW1-AS1, BZW2, C10orf143, C10orf67, C10orf88, C10orf88B, C11orf24,
C11orf52, C11orf58, C11orf65, C11orf68, C12orf43, C12orf57, C12orf76, C14orf93, C15orf40, C16orf46, C16orf95, C17orf58, C17orf75, C18orf32, C19orf12, C19orf38, C19orf44, C19orf47, C19orf48P, C19orf53, C19orf73, C1D, C1GALT1, C1GALT1C1L, C1orf105,
C1orf174, C1orf21, C1orf210, C1orf35, C1orf50, C1orf52, C1orf53, C1orf56, C1orf74, C1QBP, C1QL1, C1QL4, C1RL, C1RL-AS1, C1S, C2, C20orf204, C22orf46P, C2CD2, C2CD4A, C2CD5, C2orf15, C2orf69, C2orf72, C2orf76,
C2orf92, C3, C3orf38, C3orf52, C3orf86P, C4BPA, C4BPB, C4orf33, C4orf36, C4orf46, C5, C5AR1, C5orf15, C5orf24, C5orf34, C5orf63, C6, C6orf120, C6orf62, C6orf89, C7orf25, C8A, C8B, C8orf33, C8orf44,
C8orf82, C9, C9orf163, C9orf72, C9orf85, CA11, CA2, CA5A, CA8, CA9, CAAP1, CAB39, CAB39L, CABIN1, CABLES1, CACHD1, CACNA1D, CACNA2D4, CACNB1, CACNG7, CACUL1, CADM1, CADM2, CAGE1, CALCOCO1,
CALCP, CALCRL, CALD1, CALHM4, CALM1, CALM2, CALM3, CALML4, CALR, CALR3, CALU, CAMK1, CAMK2B, CAMK2D, CAMK2G, CAMK2N1, CAMKMT, CAMLG, CAMTA1, CAMTA2, CANX, CAP2, CAPG, CAPN1, CAPN1-AS1,
CAPN10, CAPN12, CAPN2, CAPN3, CAPN7, CAPN9-AS1, CAPRIN1, CAPRIN2, CAPS2, CAPZA1, CAPZA2, CARD10, CARD16, CARD19, CARD8, CARMIL2, CARMIL2P1, CARNMT1, CARS1, CARS2, CASC11, CASC18, CASC3, CASKIN2, CASP10,
CASP2, CASP3, CASP4, CASP8, CASP8AP2, CASP9, CASS4, CAST, CASTOR1, CASTOR3P, CASZ1, CATIP, CATSPER2P1, CATSPERB, CATSPERD, CATSPERG, CBFA2T2, CBFB, CBLC, CBLL1, CBLN2, CBLN3, CBR4, CBS, CBX4,
CBX5, CC2D1A, CC2D2B, CCAR1, CCAR2, CCDC106, CCDC107, CCDC110, CCDC117, CCDC121, CCDC122, CCDC125, CCDC126, CCDC13-AS1, CCDC134, CCDC137, CCDC144A, CCDC144CP, CCDC146, CCDC149, CCDC15, CCDC150, CCDC157, CCDC159, CCDC162P,
CCDC163, CCDC170, CCDC171, CCDC174, CCDC175, CCDC186, CCDC187, CCDC191, CCDC192, CCDC198, CCDC24, CCDC25, CCDC28A, CCDC28A-AS1, CCDC32, CCDC34, CCDC40, CCDC42, CCDC47, CCDC57, CCDC59, CCDC63, CCDC69, CCDC71, CCDC74A,
CCDC74B, CCDC82, CCDC85A, CCDC86, CCDC86P2, CCDC88A, CCDC88B, CCDC88C, CCDC89, CCDC9, CCDC90B, CCDC92, CCDC92B, CCDC9B, CCER1, CCL15, CCL16, CCL20, CCL27, CCL3-AS1, CCM2, CCN2, CCNA2, CCNB1IP1, CCNC,
CCND1, CCND3, CCNDBP1, CCNG1, CCNG2, CCNH, CCNI, CCNI2, CCNJ, CCNJL, CCNK, CCNL1, CCNT2, CCP110, CCPG1, CCR1, CCR10, CCSAP, CCSER2, CCT2, CCT3, CCT4, CCT6A, CCT7, CCT8,
CCZ1, CCZ1B, CCZ1P1, CD14, CD151, CD19, CD22, CD27-AS1, CD274, CD276, CD300LG, CD302, CD3D, CD55, CD63, CD63-AS1, CD68, CD70, CD72, CD81, CD86, CD8A, CD99, CDADC1, CDAN1,
CDC123, CDC14A, CDC14B, CDC25A, CDC25C, CDC26, CDC27, CDC34, CDC37, CDC37L1, CDC37L1-DT, CDC40, CDC42, CDC42BPA, CDC42EP1, CDC42EP4, CDC42P1, CDC42SE1, CDC6, CDC7, CDC73, CDCA2, CDCA5, CDCA8, CDCP2,
CDH13-AS2, CDH2, CDH23, CDH24, CDHR1, CDHR2, CDIP1, CDIPT, CDIPTOSP, CDK1, CDK10, CDK11A, CDK11B, CDK12, CDK13, CDK14, CDK17, CDK18, CDK19, CDK2AP1, CDK2AP2, CDK3, CDK4, CDK5RAP1, CDK5RAP2,
CDK6, CDK6-AS1, CDK7, CDKAL1, CDKL1, CDKL3, CDKL4, CDKN1A, CDKN1B, CDKN2AIP, CDKN2B-AS1, CDKN3, CDNF, CDON, CDRT4, CDS1, CDS2, CDT1, CEACAM1, CEACAM16-AS1, CEBPB-AS1, CEBPD, CEBPG, CEBPZOS, CELF1,
CELSR1, CELSR3, CEMIP2, CENPA, CENPB, CENPC, CENPE, CENPM, CENPQ, CENPS, CENPS-CORT, CENPT, CENPU, CENPW, CEP104, CEP112, CEP120, CEP128, CEP135, CEP15, CEP164, CEP170, CEP170B, CEP250, CEP290,
CEP295NL, CEP55, CEP57, CEP70, CEP76, CEP89, CEP95, CEP97, CEPT1, CERS4, CERS6, CERT1, CES1, CES2, CES3, CES5A, CETN2, CETN3, CETN3-AS1, CFAP126, CFAP20, CFAP210, CFAP276, CFAP410, CFAP418,
CFAP418-AS1, CFAP44, CFAP46, CFAP52, CFAP53, CFAP57, CFAP61, CFAP65, CFAP65-AS1, CFAP69, CFAP70, CFAP74, CFAP97, CFAP97P1, CFAP99, CFB, CFDP1, CFHR4, CFHR5, CFI, CFL1, CFL1P1, CFLAR, CFLAR-AS1, CGGBP1,
CGN, CGNL1, CGRRF1, CHAF1A, CHCHD5, CHCT1, CHD1, CHD1L, CHD2, CHD6, CHD8, CHD9, CHDH, CHEK2, CHI3L2, CHIAP1, CHID1, CHILL1, CHKA, CHLSN, CHMP1A, CHMP1B, CHMP2A, CHMP2B, CHMP3,
CHMP4B, CHMP4C, CHMP5, CHMP6, CHN2, CHORDC1, CHP1, CHPF, CHPF2, CHPT1, CHRAC1, CHRM1-AS1, CHRM3-AS1, CHRNA2, CHST10, CHST15, CHST6, CHTF8, CHTOP, CHURC1, CHURC1-FNTB, CIAO1, CIAO2B, CIAO3, CIB1,
CIC, CIDECP1, CIITA, CILK1, CIMAP1C, CIMIP2B, CIMIP2C, CIMIP5, CINP, CIP2A, CIPC, CIRBP, CISTR, CIT, CITED2, CITED4, CKAP4, CKAP5, CKMT2-AS1, CKS1B, CLASP1, CLASP2, CLBA1, CLCC1, CLCN3,
CLCN5, CLCN6, CLDN1, CLDN12, CLDN14, CLDN15, CLDN16, CLDN24, CLDN4, CLDN6, CLDN7, CLDND1, CLDND2, CLEC16A, CLEC4GP1, CLGN, CLHC1, CLIC1, CLIC3, CLIC4, CLINT1, CLIP1, CLK1, CLK2, CLK3,
CLK4, CLMN, CLN6, CLN8, CLN8-AS1, CLNS1A, CLP1, CLPB, CLPP, CLPTM1, CLPX, CLSTN3, CLTB, CLU, CLUH, CLUL1, CMBL, CMC1, CMC2, CMTM3, CMTR1, CNBD2, CNBP, CNEP1R1, CNGA1,
CNGA4, CNIH1, CNIH2, CNIH3, CNKSR3, CNN1, CNN3, CNNM2, CNNM3, CNNM4, CNOT1, CNOT10, CNOT11, CNOT12, CNOT2, CNOT7, CNOT9, CNP, CNPPD1, CNPY2, CNPY4, CNST, CNTD1, CNTNAP1, CNTNAP2,
CNTRL, CNTROB, COA1, COA5, COA6, COASY, COBLL1, COG1, COG2, COG3, COG7, COG8, COIL, COL16A1, COL18A1-AS2, COL27A1, COL2A1, COL6A4P1, COL9A2, COL9A3, COLGALT1, COMMD1, COMMD2, COMMD3, COMMD3-BMI1,
COMMD4, COMMD5, COMMD6, COMMD8, COMMD9, COMT, COPA, COPB1, COPS2, COPS4, COPS6, COPS7A, COPS7B, COPS8, COPS8-DT, COPS9, COPZ1, COQ10A, COQ10B, COQ4, COQ5, COQ6, COQ7, COQ7-DT, COQ8A,
COQ8B, CORO1B, CORO2A, CORO6, CORO7, CORO7-PAM16, COSMOC, COTL1, COX10, COX10-DT, COX11, COX14, COX15, COX16, COX18, COX20, COX4I1, COX6B1, COX7A2, COX7A2L, COX7C, COX8A, COXFA4L3, CP, CPB2,
CPB2-AS1, CPD, CPE, CPEB3, CPEB4, CPLX2, CPN2, CPNE2, CPNE3, CPNE6, CPNE8, CPOX, CPQ, CPS1, CPS1-IT1, CPSF1, CPSF3, CPSF4, CPSF4L, CPSF6, CPSF7, CPT1B, CPT2, CPVL, CRACD,
CRACR2B, CRBN, CRCP, CREB1, CREB3, CREB3L2, CREB3L3, CREB5, CREBBP, CREBL2, CREBRF, CREBZF, CREM, CRIM1, CRIM1-DT, CRIP3, CRIPT, CRIPTO, CRK, CRKL, CRLF3, CRLS1, CRNKL1, CROCCP2, CRPPA,
CRTC1, CRYBA4, CRYBB2P1, CRYBG1, CRYBG2, CRYGC, CRYM, CRYZ, CRYZL1, CRYZL2P, CRYZL2P-SEC16B, CSAD, CSDE1, CSF2, CSF3, CSGALNACT1, CSGALNACT1-AS1, CSK, CSMD3, CSNK1A1, CSNK1D, CSNK1E, CSNK1G1, CSNK1G2, CSNK1G3,
CSNK2A1, CSNK2B, CSRNP1, CSRNP2, CSRP1, CSRP1-AS1, CSRP2, CST13P, CST3, CST5, CST9, CSTA, CSTBP1, CSTF1, CSTF3, CSTF3-DT, CSTPP1, CT62, CT70, CTBP1, CTBP1-DT, CTC1, CTDP1, CTDSP1, CTDSP2,
CTDSPL2, CTHRC1, CTIF, CTNNA1, CTNNB1, CTNNBIP1, CTNNBL1, CTNS, CTPS1, CTR9, CTRB1, CTSA, CTSB, CTSC, CTSD, CTSH, CTU1, CTU2, CTXN2, CUEDC1, CUEDC2, CUL2, CUL3, CUL4A, CUL4B,
CUL7, CUL9, CUTC, CUX1, CWC15, CWC22, CWC25, CWF19L1, CXADR, CXCL12, CXCL13, CXCL2, CXCL8, CXXC1, CXXC5, CYB561A3, CYB561D1, CYB5A, CYB5B, CYB5D1, CYB5D2, CYB5R3, CYB5R4, CYBA, CYCS,
CYGB, CYP19A1, CYP1A1, CYP24A1, CYP27A1, CYP2A6, CYP2A7, CYP2E1, CYP2R1, CYP2S1, CYP2U1-AS1, CYP3A43, CYP4A11, CYP4F11, CYP4F12, CYP4F2, CYP4X1, CYP51A1-AS1, CYP7A1, CYP8B1, CYREN, CYRIB, CYSTM1, CYTH1, DAAM1,
DAB1, DAB2, DAGLA, DAGLB, DALRD3, DANCR, DAP-DT, DAPK2, DAPK3, DAPP1, DAXX, DAZAP1, DAZAP2, DBI, DBP, DCAF1, DCAF11, DCAF13, DCAF17, DCAF4, DCAF5, DCAF6, DCAF8, DCBLD2, DCDC2,
DCHS2, DCK, DCLRE1B, DCLRE1C, DCP1A, DCP1B, DCP2, DCPH1, DCTD, DCTN1, DCTN2, DCTN6-DT, DCTPP1, DCUN1D2, DCUN1D3, DCUN1D4, DCUN1D5, DDB2, DDC, DDHD1, DDIT3, DDIT4, DDIT4-AS1, DDOST, DDR1,
DDT, DDX1, DDX10, DDX11L10, DDX11L5, DDX18, DDX19A, DDX19A-DT, DDX19B, DDX23, DDX27, DDX31, DDX39B, DDX41, DDX42, DDX46, DDX47, DDX5, DDX50, DDX51, DDX55, DDX59, DEAF1, DECR2, DEDD2,
DEF6, DEFB1, DEFB121, DENND10, DENND11, DENND1B, DENND2B, DENND2C, DENND3, DENND4A, DENND4B, DENND4C, DENND5A, DENR, DEPDC1-AS1, DEPDC5, DEPDC7, DEPP1, DET1, DFFA, DFFB, DGAT1, DGAT2, DGCR8, DGKA,
DGKD, DGKG, DGKK, DGLUCY, DGUOK, DHCR24, DHCR7, DHCR7-DT, DHFR2, DHH-AS1, DHPS, DHRS12, DHRS13, DHRS2, DHRS3, DHRS4-AS1, DHRS4L2, DHRS7, DHRS7B, DHTKD1, DHX16, DHX30, DHX32, DHX34, DHX36,
DHX37, DHX8, DHX9, DIABLO, DIAPH1, DIDO1, DIO1, DIP2A, DIP2B, DIP2C-AS1, DISC1, DIXDC1, DLC1, DLD, DLG2, DLG3, DLG4, DLG5, DLGAP1-AS5, DLGAP1-AS6, DLGAP4-AS1, DLGAP5, DLL1, DLST, DLX1,
DLX6, DMAC2, DMAC2L, DMAP1, DMGDH, DMKN, DMPK, DMRT2, DMTF1, DMTF1-AS1, DMTN, DMXL1, DNAAF19, DNAAF5, DNAAF8, DNAH11, DNAH14, DNAH2, DNAH7, DNAI1, DNAI4, DNAJA1, DNAJA3, DNAJB1, DNAJB11,
DNAJB12, DNAJB13, DNAJB4, DNAJC1, DNAJC10, DNAJC11, DNAJC12, DNAJC14, DNAJC16, DNAJC17, DNAJC19, DNAJC2, DNAJC25, DNAJC25-GNG10, DNAJC27, DNAJC27-AS1, DNAJC28, DNAJC5, DNAJC7, DNAJC8, DNAJC9-AS1, DNASE1, DNASE1L1, DNASE1L3, DNASE2,
DNER, DNLZ, DNM1L, DNM2, DNMT1, DNMT3A, DNTTIP1, DNTTIP2, DOC2A, DOC2B, DOCK6, DOCK7, DOCK7-DT, DOK4, DOLK, DOLPP1, DONSON, DOP1A, DOP1B, DOT1L, DPAGT1, DPCD, DPF1, DPH1, DPH3,
DPH5-DT, DPH7, DPM1, DPM3, DPP3, DPP4, DPP8, DPP9, DPY19L1, DPY19L3, DPY19L3-DT, DPY19L4, DPY30, DPYSL2, DQX1, DR1, DRAM1, DRAM2, DRAP1, DRC12, DRC2, DRC3, DRC4, DRC7, DRC9,
DRD3, DRG1, DRG2, DSC2, DSE, DSEL-AS1, DSN1, DSP, DSP-AS1, DST, DSTN, DSTYK, DTD1, DTD2, DTNA, DTWD1, DTX3L, DTX4, DTYMK, DUS1L, DUS2, DUSP1, DUSP10, DUSP11, DUSP12,
DUSP13B, DUSP16, DUSP19, DUSP23, DUSP28, DUSP6, DUSP7, DUSP8, DUSP9, DUT, DXO, DYM, DYNC1I2, DYNC2I1, DYNC2LI1, DYNLL1, DYNLT2, DYNLT2B, DYNLT3, DYRK2, DZANK1, DZIP1, DZIP3, E2F1, E2F2,
E2F3, E2F4, E2F6, EAF2, EAPP, EARS2, EBAG9, ECD, ECE2, ECH1, ECHDC1, ECI1, ECI2, ECM2, ECSIT, EDC3, EDC4, EDEM2, EDEM3, EEA1, EEF1A1, EEF1A1P23, EEF1A1P45, EEF1AKMT1, EEF1AKMT2,
EEF1AKMT3, EEF1B2, EEF1D, EEF1E1, EEF2, EEF2K, EEFSEC, EEIG1, EEIG2, EEPD1, EFCAB13, EFCAB14, EFCAB7, EFEMP2, EFHC1, EFHD1, EFL1, EFNA1, EFNA3, EFR3A, EFTUD2, EGLN2, EGLN3, EGOT, EHBP1,
EHD1, EHD2, EHF, EHHADH, EHMT1, EID1, EIF1, EIF1AX, EIF1AY, EIF1B, EIF2AK1, EIF2AK2, EIF2AK4, EIF2B1, EIF2B3, EIF2B4, EIF2B5, EIF2D, EIF2S1, EIF2S2, EIF2S3, EIF3B, EIF3E, EIF3F, EIF3G,
EIF3H, EIF3J, EIF3J-DT, EIF3K, EIF4A1, EIF4A2, EIF4A3, EIF4B, EIF4E, EIF4E2, EIF4EBP1, EIF4EBP2, EIF4EBP3, EIF4G2, EIF4H, EIF5, EIF5A, EIF5B, EIF6, EIPR1, ELAPOR1, ELAVL1, ELAVL4-AS1, ELF1, ELF2,
ELF3, ELK3, ELK4, ELL, ELL2, ELL3, ELMO1, ELMOD2, ELMOD3, ELN, ELN-AS1, ELOA-AS1, ELOC, ELOF1, ELOVL1, ELOVL2, ELOVL2-AS1, ELOVL6, ELOVL7, ELP1, ELP3, EMC1, EMC1-AS1, EMC3, EMC4,
EMC7, EMC8, EMC9, EME1, EME2, EMG1, EMG1-1, EMILIN2, EML1, EML2, EML6, EMP2, EMSY, EMSY-DT, EMX1, ENAH, ENC1, ENGASE, ENKD1, ENKUR, ENO1-AS1, ENO2, ENO3, ENOPH1, ENOSF1,
ENOX2, ENPP1, ENPP3, ENSG00000004866, ENSG00000064489, ENSG00000100101, ENSG00000105793, ENSG00000111671, ENSG00000114374, ENSG00000115239, ENSG00000116957, ENSG00000119812, ENSG00000120341, ENSG00000120709, ENSG00000124224, ENSG00000124593, ENSG00000126861, ENSG00000133961, ENSG00000139323, ENSG00000140650, ENSG00000141979, ENSG00000144455, ENSG00000144785, ENSG00000146147, ENSG00000150526
